# SIM1 (SIM bHLH transcription factor 1)

Organism: Homo sapiens
Source: ChEA3 tissue library, prostate
Content: genes co-expressed with the factor in samples of this tissue

Co-expressed genes (300):
ACSL6, RP11-532F6.2, CRYGN, PAX8, PIK3C2G, SLCO4C1, ASTL, PATE2, TREML3P, HS3ST5, RP13-198D9.4, POU3F3, RP11-459D22.1, PATE1, SPTA1, CLDN2, RP11-365F18.1, PCARE, DEFA8P, TSPO2, NDFIP1P1, LY6G6E, MCF2, CAMP, TRBV6-5,
ITLN1, CRISP1, THEMIS, PAX2, CTC-224D3.1, FRMD1, C3orf36, TPT1P5, AL358852.1, NCF1C, TRIM10, ZC2HC1B, RP11-116B13.1, SEMG2, PATE3, HK3, FCF1P1, RP1-199J3.5, EMX2, SEMG1, TREML2, ARPP21, KLHL14, GAPDHP42, RHAG,
TRBV19, UGT3A2, RP11-652G5.2, CCL26, CYP4F8, ALG1L3P, MFSD2A, SPHAR, KCNJ16, RP1-131F15.2, SLC22A1, RP3-347M6.1, MICD, RP13-644M16.5, TRIM15, LST1, WDR86, CETN4P, PRRT4, DEFA4, PAQR9, CLCN1, RP11-46B11.2, MEOX2, IGKV2-38,
ABC7-481722F1.1, CALCR, RPL7L1P3, CRIP3, AC005682.6, ADTRP, CLEC5A, TACR3, RPL21P44, BNIP3P11, AL672296.1, PNMT, NAT8, LY6G6F, TREML1, C3orf49, GYPA, SPINK2, NCR3, FAM162B, CICP3, HSPA8P15, HYAL4, CRHR2, LEP,
TREML4, RP11-12A20.10, RAB44, DEFA1B, GIMAP1-GIMAP5, MRPL42P2, CTB-127M13.1, PALM3, IP6K3, ACTBP8, DEFA3, GCK, AC011380.8, AC055733.1, SEPTIN14P2, SPATA31F2P, DEFA1, TRIM50, IGHVII-44-3, KCNK17, PRPH2, AQP2, PRKAG3, SOFU1, WBP1LP2,
FGF17, SKP1P1, YBX1P4, MUC6, HMGCLL1, RSPH10B2, NT5DC4, AC008592.3, C10orf67, ILF2P1, RP11-541H12.1, NCF1, RP11-63K6.1, CCDC81, SMCO1, LTA, CMYA5, NCF1B, CD36, CR1L, TRH, GPSM3, ANK1, RHEX, BST1,
RP11-766F14.2, NKAPL, KCNH7, CYP21A2, RP1-300I2.2, FHL5, SNCA, RP11-38C17.1, FBXO40, DUSP26, AC096582.9, TREM1, PXT1, LHX8, TAFA1, GUCA1B, RP11-1081K18.1, PKD1L2, PF4, APOM, NME8, RP11-379K17.5, GFRA2, ANKRD61, MYOZ3,
MYO1G, PTCRA, CHI3L1, RP11-252I14.2, TXLNB, MRPL9P1, DNAJC19P8, RSPH10B, RP1-302G2.5, TMCC2, RP3-342P20.2, TMIE, CKMT2, DOK2, RP1-179N16.3, LINC03043, DGAT2L7P, ARHGAP30, MYOM2, LY6G5C, LVRN, APOBEC2, RBM22P4, CTSLP2, AC009014.3,
TRBV29-1, PPP1R3A, CYSLTR2, VWC2, LRP1B, MYOC, CLDN22, TNNI1, TAGAP, KLHL32, LTB, KLF17, PPBP, CASQ1, TUBB8P2, KEL, RP11-1396O13.1, STX11, GPR141, MYL3, TRIM60P17, CACNA1S, SPMIP2, ACTL11P, AKR1D1P1,
RP4-756H11.5, PPP1R17, RP11-193I22.2, TRIM54, HTR1E, OR10AC1, PROK2, AL121578.7, XIRP2, MUSTN1, RP11-114M5.3, SLC2A9, NOX3, HJV, OTOF, OR6K4P, ZSWIM2, RP11-210H10__A.1, PPDPFL, SOX17, SPACA3, TINAG, ADAMTS19, SYT10, GLULP5,
P2RY13, ASB10, GNRH1, SMYD1, GSTA6P, AF228730.8, RP11-451G4.2, HSPB3, HIGD1AP11, AC013439.4, TNNC1, OR6N1, RP3-391O22.1, RP11-134G8.2, ANKRD23, TBXT, GYPC, ACTA1, TRBV21-1, TRBV6-4, FERD3L, RP11-89M20.1, LMOD2, RP11-554D15.2, MYL1,
RTP2, TRBV7-4, DEFT1P2, TRBV7-3, CTD-2367A17.1, RP11-96A1.4, RP1-229K20.5, RP11-513O17.1, TRBJ2-2, RP11-576N17.3, OR5K2, TRBJ2-2P, TRBJ2-6, VGLL2, PF4V1, TRBV4-3, AC080125.1, MTCO2P33, TMEM244, TRBV6-6, TRBV6-1, AC010468.1, KLHL41, MYOZ2, TRBV4-1
